# Periodic Fever

Organism: Homo sapiens
Source: Harmonizome dataset DisGeNET Gene-Disease Associations
Set type: disease
Association: gene-disease associations curated from genetic association studies
Measurement: genetic association by data aggregation from genome-wide association and other genetic association studies

Genes (20):
- IL36R (interleukin 36 receptor)
- ALPK1 (alpha kinase 1)
- MEFV (MEFV innate immunity regulator, pyrin)
- HTR1A (5-hydroxytryptamine receptor 1A)
- RNF19A (ring finger protein 19A, RBR E3 ubiquitin protein ligase)
- NLRP12 (NLR family pyrin domain containing 12)
- GRAP2 (GRB2 related adaptor protein 2)
- MAPK1 (mitogen-activated protein kinase 1)
- AHSA1 (activator of HSP90 ATPase activity 1)
- MAPK14 (mitogen-activated protein kinase 14)
- TNFRSF1A (TNF receptor superfamily member 1A)
- MVK (mevalonate kinase)
- SPAG7 (sperm associated antigen 7)
- POLDIP2 (DNA polymerase delta interacting protein 2)
- AIMP2 (aminoacyl tRNA synthetase complex interacting multifunctional protein 2)
- NLRP3 (NLR family pyrin domain containing 3)
- IL6 (interleukin 6)
- CRK (CRK proto-oncogene, adaptor protein)
- TNF (tumor necrosis factor)
- IL1B (interleukin 1 beta)

Link: https://www.disgenet.org/browser/0/1/0/C0015974
